core TFIIH complex portion of holo TFIIH complex
Aspergillus nidulans FGSC A4, Gene Ontology annotations

The core TFIIH complex when it is part of the general transcription factor TFIIH.

Identifier: GO:0000438
Synonyms: SSL2-core TFIIH complex portion of holo TFIIH complex
Parent terms: is a transcription factor TFIIH core complex; part of transcription factor TFIIH holo complex
Aspect: cellular component
Evidence codes: IBA biological aspect of ancestor

Genes annotated directly (1):
- ANIA_04283 (TFIIH/NER complex subunit SSL1): part of, IBA
